Phenotype: Severe cytomegalovirus infection
Organism: Homo sapiens
Source: Human Phenotype Ontology gene annotations
An unusually severe infection by cytomegalovirus.
Identifier: HP:0031692
Parent terms: is a Severe viral infection; is a Unusual cytomegalovirus infection

Genes with this phenotype in their diseases (6):
- RAG1 (recombination activating 1): Alpha/Beta T-Cell Lymphopenia with Gamma/Delta T-Cell Expansion, Severe Cytomegalovirus Infection, and Autoimmunity (OMIM:609889, 4/4)
- DMRT2 (doublesex and mab-3 related transcription factor 2): spondylocostal dysostosis 7 (OMIM:621523, 1/1)
- CARD11 (caspase recruitment domain family member 11): immunodeficiency 11b with atopic dermatitis (OMIM:617638, 1/8)
- DEF6 (DEF6 guanine nucleotide exchange factor): immunodeficiency 87 and autoimmunity (OMIM:619573, 1/4)
- MCM10 (minichromosome maintenance 10 replication initiation factor): immunodeficiency 80 with or without congenital cardiomyopathy (OMIM:619313, 1/1)
- IKBKG (inhibitor of nuclear factor kappa B kinase regulatory subunit gamma): ectodermal dysplasia and immunodeficiency 1 (OMIM:300291, 1/7)
